# 15705876-TableS1

Organism: Homo sapiens
Source: Harmonizome dataset GeneSigDB Published Gene Signatures
Set type: PubMedID
Association: gene-PubMedID associations by PubMedID of publication reporting gene signature
Measurement: association by data aggregation

Genes (35):
- TOP3A (DNA topoisomerase III alpha)
- FGF8 (fibroblast growth factor 8)
- DAP (death associated protein)
- DES (desmin)
- MGST2 (microsomal glutathione S-transferase 2)
- STAT3 (signal transducer and activator of transcription 3)
- SHB (SH2 domain containing adaptor protein B)
- NRAS (NRAS proto-oncogene, GTPase)
- UBE2A (ubiquitin conjugating enzyme E2 A)
- FCGR2A (Fc gamma receptor IIa)
- MIF (macrophage migration inhibitory factor)
- ITGA5 (integrin subunit alpha 5)
- CTSL (cathepsin L)
- PDAP1 (PDGFA associated protein 1)
- LAT (linker for activation of T cells)
- FOSL1 (FOS like 1, AP-1 transcription factor subunit)
- CD99 (CD99 molecule (Xg blood group))
- ST6GAL1 (ST6 beta-galactoside alpha-2,6-sialyltransferase 1)
- IGFBP2 (insulin like growth factor binding protein 2)
- EIF4E (eukaryotic translation initiation factor 4E)
- ILK (integrin linked kinase)
- ING1 (inhibitor of growth family member 1)
- CTNNB1 (catenin beta 1)
- HMGB2 (high mobility group box 2)
- JUNB (JunB proto-oncogene, AP-1 transcription factor subunit)
- BLMH (bleomycin hydrolase)
- CD59 (CD59 molecule (CD59 blood group))
- NOTCH1 (notch receptor 1)
- EIF2B1 (eukaryotic translation initiation factor 2B subunit alpha)
- STK24 (serine/threonine kinase 24)
- HGS (hepatocyte growth factor-regulated tyrosine kinase substrate)
- MMP11 (matrix metallopeptidase 11)
- TFDP1 (transcription factor Dp-1)
- ATM (ATM serine/threonine kinase)
- CSNK1G2 (casein kinase 1 gamma 2)

Study: PMID:15705876
Link: http://genesigdb.org/genesigdb/signaturedetail.jsp?signatureId=15705876-TableS1
